# NONHSAG024114

Organism: Homo sapiens
Source: miEAA, NPInter precursor

microRNAs (4):
- hsa-mir-107
- hsa-mir-137
- hsa-mir-32
- hsa-mir-448
